# normal vegetative cell growth

Organism: Schizosaccharomyces pombe
Source: PomBase single-locus phenotype annotations

A cellular process phenotype in which the growth of a cell is normal (i.e. indistinguishable from wild type) in the vegetative growth phase of the life cycle. Cell growth is the process in which a cell irreversibly increases in size over time by accretion and biosynthetic production of matter similar to that already present.

Genes whose perturbation gives this phenotype (36):
- gde1 (glycerophosphoryl diester phosphodiesterase Gde1): gde1-H861A (amino_acid_mutation, Not assayed or wild type, cell growth assay) PMID:35012333
- tor2 (TORC1 serine/threonine protein kinase Tor2): tor2-G2040D (amino_acid_mutation, Not assayed or wild type, cell growth assay) PMID:34296454
- mmi1 (YTH family RNA-binding protein Mmi1): mmi1delta (deletion, cell growth assay) PMID:32546512
- cys12 (cysteine synthase-like protein Cys12): cys12delta (deletion, cell growth assay) PMID:14981292
- tor1 (TORC2 serine/threonine protein kinase Tor1): tor1delta (deletion, cell growth assay) PMID:17121544
- hop1 (synaptonemal complex-associated protein hop1): hop1delta (deletion, cell growth assay) PMID:20123974
- siw14 (inositol pyrophosphatase Siw14): siw14delta (deletion, cell growth assay) PMID:36882296
- bgs4 (cell wall and secondary septum 1,6 branched 1,3-beta-glucan synthase catalytic subunit Bgs4): cwg1-2 (unknown, Not assayed or wild type, cell growth assay) PMID:25977474
- rad24 (14-3-3 protein Rad24): rad24delta (deletion, cell growth assay) PMID:36882296
- red1 (protein Red1): red1-delta196-245 (partial_amino_acid_deletion, Not assayed or wild type, microscopy) PMID:32012158
- rmn1 (MTREC (exosome adaptor) complex RNA-binding subunit Rmn1): rmn1delta (deletion, cell growth assay) PMID:22936388
- dis3 (3'-5' exoribonuclease subunit Dis3): dis3-endo- (amino_acid_mutation, Not assayed or wild type, cell growth assay) PMID:25240800
- cdc15 (F-BAR domain protein Cdc15): cdc15-40 (unknown, Not assayed or wild type, cell growth assay) PMID:25977474
- rng2 (IQ motif containing GTPase activating protein): rng2-D5 (amino_acid_mutation, Not assayed or wild type, cell growth assay) PMID:25977474
- tif471 (translation initiation factor eIF4G): tif471-18A (amino_acid_mutation, Not assayed or wild type, cell growth assay) PMID:34296454
- ssu72 (RNA polymerase II CTD phosphatase Ssu72): ssu72-C13S (amino_acid_mutation, Not assayed or wild type, cell growth assay) PMID:36882296
- srw1 (substrate-specific mitotic G1 APC coactivator Srw1/Ste9): srw1::ura4 (disruption, Not assayed or wild type, microscopy) PMID:9398669
- tpp2 (tripeptidyl-peptidase II Tpp2): tpp2delta (deletion, cell growth assay) PMID:19467630
- any1 (arrestin-related substrate adaptor Any1): any1delta (deletion, cell growth assay) PMID:24876389
- alp4 (gamma tubulin complex GCP2 subunit Alp4): NES-alp4-C(566-784) (fusion_or_chimera, Overexpression, microscopy) PMID:16611237
- rga7 (Rho-type GTPase-activating protein Rga7): rga7delta (deletion, cell growth assay) PMID:25977474
- alp1 (tubulin-specific chaperone cofactor D Alp1): alp1-1315 (unknown, Not assayed or wild type, cell growth assay) PMID:17004072
- aps1 (diadenosine 5',5'''-p1,p6-hexaphosphate hydrolase Aps1): aps1-E89A,E93A (amino_acid_mutation, Not assayed or wild type, cell growth assay) PMID:36882296; aps1-E93A (amino_acid_mutation, Not assayed or wild type, cell growth assay) PMID:36882296; aps1delta (deletion, cell growth assay) PMID:36882296; 1 more
- tif1 (translation initiation factor eIF4A Tif1): tif1-d3 (unknown, Overexpression, cell growth assay) PMID:10462529
- hhp2 (serine/threonine protein kinase (CK1 family) Hhp2): hhp2-4A (amino_acid_mutation, Not assayed or wild type, cell growth assay) PMID:41354344; hhp2-4N (amino_acid_mutation, Not assayed or wild type, cell growth assay) PMID:41354344
- mal3 (microtubule-binding protein Mal3): mal3(135-241) (partial_amino_acid_deletion, Overexpression, cell growth assay) PMID:32441227; mal3(1-197) (partial_amino_acid_deletion, Overexpression, cell growth assay) PMID:32441227; mal3(1-241),Q89E (amino_acid_deletion_and_mutation, Overexpression, cell growth assay) PMID:32441227; 3 more
- duf89 (cobalt/nickel-dependent phosphatase): duf89-D252A (amino_acid_mutation, Not assayed or wild type, cell growth assay) PMID:36882296; duf89delta (deletion, cell growth assay) PMID:35314193; duf89delta (deletion, cell growth assay) PMID:36882296
- asp1 (inositol hexakisphosphate kinase/inositol pyrophosphate synthase): asp1-H397A (amino_acid_mutation, Not assayed or wild type, cell growth assay) PMID:36882296; asp1-C643Y (amino_acid_mutation, Not assayed or wild type, cell growth assay) PMID:38133430; asp1-G863D (amino_acid_mutation, Not assayed or wild type, cell growth assay) PMID:38133430; 1 more
- cig2 (G1/S-specific B-type cyclin Cig2): cig2delta (deletion, microscopy) PMID:8455610; cig2delta (deletion, microscopy) PMID:7909513
- duf8901 (cobalt/nickel-dependent phosphatase): duf8901delta (deletion, cell growth assay) PMID:35314193
- cdc2 (cyclin-dependent protein kinase Cdk1/Cdc2): cdc2-G43D (amino_acid_mutation, Not assayed or wild type, microscopy) PMID:8437586; cdc2-Y19F (amino_acid_mutation, Not assayed or wild type, microscopy) PMID:2682257; cdc2-E179R (amino_acid_mutation, Not assayed or wild type, microscopy) PMID:8437586; 15 more
- pin1 (peptidyl-prolyl cis-trans isomerase Pin1): pin1delta (deletion, cell growth assay) PMID:32282918
- myo2 (myosin II heavy chain myo2): myo2-E1 (amino_acid_mutation, Not assayed or wild type, cell growth assay) PMID:25977474
- mek1 (meiosis-specific serine/threonine protein kinase): mek1delta (deletion, cell growth assay) PMID:20123974
- pqr1 (ubiquitin-protein ligase E3): pqr1delta (deletion, cell growth assay) PMID:36882296
- cut9 (anaphase-promoting complex TPR lobe subcomplex subunit Cut9/Apc6): cut9+ (wild_type, Overexpression, cell growth assay) PMID:9264466

Identifier: FYPO:0002085
Parent terms: is a normal cellular process during vegetative growth; is a normal cell growth
